Organism: Homo sapiens
Source: GenCC gene-disease validity submissions

Genes (1):
- ACTL6B (actin like 6B): strong (autosomal recessive, Ambry Genetics); strong (autosomal recessive, Labcorp Genetics (formerly Invitae)) PMID:26539891 PMID:27171548; definitive (autosomal recessive, G2P) PMID:30656450 PMID:31031012; strong (autosomal recessive, PanelApp Australia) PMID:30237576 PMID:30656450

Disease: developmental and epileptic encephalopathy, 76
Identifier: MONDO:0032768
